Curated Gene Ontology annotations of one organism
Evidence codes: IDA direct assay; IPI physical interaction

RNA-directed RNA polymerase activity (molecular function, GO:0003968)
- 2 (RNA-directed RNA polymerase): enables, IDA PMID:11602748

identical protein binding (molecular function, GO:0042802)
- 1 (p1): enables, IPI with UniProtKB:Q9MC13 PMID:23891291

Organism: Pseudomonas phage phi8
